UCP1 (Homo sapiens): relations recorded in curated interaction databases

UCP1 interacts with CIDEA (HPRD) [PMID 12910269]; GSTM1 (BioGRID) [PMID 26186194]; NME2P1 (IntAct/BioGRID) [PMID 26186194, 28514442, 33961781]; TOMM20 (BioGRID/HPRD) [PMID 9119086].